Transcription factor: USF1 (upstream transcription factor 1)
Species: Homo sapiens
Database: ChEA3 tissue library, hematopoietic
Content: genes co-expressed with the factor in samples of this tissue

Co-expressed genes (300):
CTC-499B15.1, VN1R78P, LINC03052, RP11-432M8.6, SLC22A31, RP11-736G13.2, SLC25A15P2, STH, RP11-293B7.1, STMN1P2, ELOCP23, FIGLA, ALKAL1, KRT18P46, TAS2R1, FLACC1, RP11-10I6.2, RP11-432M8.1, RP11-119H12.5, UQCC5, CENPUP1, PGBP, HSPE1P1, RP11-7F17.1, AC008132.14,
MYF6, RP11-293F5.8, C10orf67, CTB-50E14.5, RP11-498M14.2, SULT1C3, MAGOH, SGSM1, TMEM105, EFR3B, DZANK1, CSF2RA, DNM1P46, HES7, POLN, NXPH1, SENP2, RP5-875O13.6, DNAH2, WFDC5, PPM1N, EMX2, SLC25A48, IL40, CTC1,
TECPR1, IGLCOR22-2, RP11-624L12.1, DIP2C-AS1, HINT3, DPP9, GBP1P1, RP1-274L7.4, FCSK, LMO3, MAP1LC3B2, ALKBH7, OTC, SOWAHB, AC091493.1, PCMTD1P2, TMEM107, HMGN1P14, GFY, SNHG32, SCAND3, AC004870.5, ELK2AP, KLF2, CELF5,
IGLV3-4, MORN1, RP11-435P24.2, RP11-677O4.4, RP11-575C1.1, MAPKAPK5P1, FADS6, PCMTD1P1, CNOT7P2, HNRNPABP1, RP11-536C10.20, MEIOSIN, MICA, RPS3AP46, SNX18P14, OR4F16, OR4F29, KCNK16, TMC5, KLF14, PPP1R26P3, ZNF66, CTB-60B18.22, ACTR3BP3, CACNA1E,
SDC3, SCUBE1, RP11-702C7.2, KNCN, OPN1MW3, RAC1P9, CFAP157, SFI1, PNLIPRP2, NPM1P14, MTHFD2P1, OR51G2, CYP2G2P, HLA-T, SH3GLB2, UBTFL9, CSKMT, ASS1P5, EXOC7P1, H2AC25, AC064850.4, ADRB1, RP11-451H23.2, AC004386.4, GRIA4,
DNAAF1, RP11-719N22.1, ZMYM5, ADAMTS18, PHLDB3, ETNPPL, RPL12P23, RP11-123C21.1, SS18L2P2, RP11-707M1.1, PGLYRP2, RPL12P34, FGF18, GCM1, RP4-799P18.5, PTPRVP, ZNF75A, ST13P2, CD93, ATF4, RGS7BP, HMGB4, RP11-748H22.1, IFNL4, CEACAM18,
AC073150.6, NXF5, DUX4L45, SLC13A5, CELF4, GRIK3, MTCO1P14, RP11-560I19.2, PDE6C, CYP19A1, RP11-500M8.6, IGKV2D-14, CTB-70D19.1, VN1R93P, RP11-69H7.2, C1QTNF8, ZNF280A, ZNF688, GTF2IP6, SLC35G6, OTP, SLC36A2, MMP23B, SETP21, KLLN,
ARL6IP1P2, OR5AP1P, SNRPGP2, RP11-107P7.6, TRIM72, RP11-631M21.7, ZNF341, TUBA3C, RAB12, POU2F3, CTB-54O9.9, PCNX2, GTF2IP2, PDGFA, ZBTB11, RP11-451G4.2, RPL3P8, CABP5, OR51A5P, DPP6, ALOX12P1, SIAE, GPR85, ZKSCAN7, CTC-534B23.1,
TUBA3E, NEFHP1, GPR15LG, OR6V1, SLC6A10P, RABGGTB, RP11-462H3.2, EEF1B2P5, ELOA3BP, RFPL4AP1, RP11-630D6.1, DUXAP6, PSPN, SOX8, LYPD5, ADAM24P, OR2J2, RP11-101E3.5, PRAMEF8, RNASEH1P1, MYL5, ZNF859P, RP11-263F14.3, RP11-552J9.6, MROH2B,
OR52B4, RP13-582O9.6, CHST15, RTL3, RP11-146E13.5, OSBPL9P4, LRRC74B, LA16C-60G3.7, VN1R79P, BCDIN3D, CFAP90, AC002069.6, OR2L5, ASS1P7, ANKS4B, OR51T1, DGAT2L6, OR2L3, RAB5CP2, C19orf48P, RP11-21I4.2, RP11-536P16.8, ZNF324B, RP11-444B24.2, IGLVVI-25-1,
RP1-154J13.3, MEMO1P4, YR211F11.2, MAPKBP1, RP11-536P16.4, ZBTB7A, RP11-54P19.1, OR2V2, NKX1-1, GCNT1P4, OR4X1, RP1-215K18.4, CH17-118O6.4, NMNAT1P5, SPRR4, OR51A2, GAS2L1P1, ACTN2, OR2H4P, OR51F5P, CCT8L2, ELSPBP1, GAST, PRAMEF12, GPR6,
ROR1, RP11-566K19.11, OR52J2P, RP11-402P6.3, RP11-402P6.4, GPR35, OR10D1P, FOXN3P1, SPMAP2, LRRC37A, HTATSF1P1, CGB3, RP5-874C20.7, SFTPC, APCS, LEMD3, P2RX2, AC097463.1, RP11-31H15.2, RPL5P21, BCL9P1, HSD3BP5, RP4-792G4.3, NOVA1, RP11-1379J22.7
